# RMUG-S

Organism: Homo sapiens
Source: Harmonizome dataset Klijn et al., Nat. Biotechnol., 2015 Cell Line Gene Expression Profiles
Set type: cell line
Association: gene-cell line associations by differential expression of gene across cell lines
Measurement: gene expression by RNA-seq

cell line derived from ovary (Cancer Cell Line Encyclopedia)

High expression (849):
GYS1, OPN3, KMO, GRAMD2A, ZNF28, SLC25A43, PSMA4, ABCG2, MOB3C, MESD, ADAMTSL4, C1QTNF6, CDS1, HTATIP2, ZNF468, MKNK1-AS1, CATIP, CAMK2G, MKNK1, NRG4, EXO1, MSMO1, TP53I3, TRAPPC2B, GAN,
ZFYVE9, ZNF525, ETFA, KIAA0319, ZFAND6, PTGR1, PNKD, ZNF544, TXN, EDC3, SLC16A4, SPAG16, MPP3, THAP10, MRPL46, PPP1R13L, ZNF813, TMEM40, PNKP, ABCA12, CCNYL1, OGDH, DTNB, ZNF112, ZNF547,
IREB2, IFT25, PTGES, ZNF880, IGF2BP3, ZNF765, EML2, LINC00630, MAST4, RAD23B, PRRG2, UEVLD, ABCB6, MIR4775, MTHFS, UNKL, EPS8L2, GSEC, BZW2, CRYBG2, EXOC6B, TEAD3, F11R, TMEM234, DUSP11,
ST20-MTHFS, RAB5IF, SEPTIN8, STS, ERG28, SGPP1, SFI1, TINCR, STEEP1, ZNF761, DHRSX, ZNF845, BLVRB, PFN4, TGIF2-RAB5IF, CYP1A1, CNNM4, CDC42SE2, OSGIN1, ITPKC, PRDX1, MORF4L1, ZNF701, B3GALT4, IQGAP1,
RCCD1, LOC654841, CCND3, LIG1, BZW1, OSBP2, SCD5, C15orf40, FKRP, LYPD3, MGST1, TPM3P9, GCLM, RPEL1, TGFBR3, CD99P1, FBXO3, RDX, PRICKLE4, FBLN1, PHKB, LINC01176, PPP2R3A, IDH1, SPTSSA,
ZNF223, SGMS2, CAPN1, RPA3, CD276, TMBIM1, TXNRD1, ATP11A, TMOD3, CCDC149, RPE, PLS3, KRCC1, RRM1, FXYD3, ATP6V1B1, MYLK4, TRIM6-TRIM34, PRSS27, H2BC4, ZNF600, PRDX6, ZNF417, GLA, MYH15,
FLVCR2, ZNF180, NQO1, ZNF576, UPK2, SLC36A1, MVK, MMAB, USP46-DT, PGCKA1, ZNF226, PRC1, MICALL1, FPGT, ACSL3, ABAT, NSDHL, MRTFA, MORN3, PIR, TIGD2, RCN2, DGKA, WDR73, NAA35,
MFSD8, HEATR5A, EPN1, PIR-FIGF, C19orf47, SELENOI, OPA3, GOSR1, B4GALT4, KCNN4, TDP2, SPTLC1, FLYWCH2, ZNF155, LIMA1, NANOS1, KLHL7, RNF141, TRIM34, MED29, LITAF, TSEN34, ACSF2, PYGL, GGCT,
NUDT15, TMEM184C, SLC46A1, LOC100506286, PRC1-AS1, CDC6, TMEM254-AS1, GNAQ, FDX1, UPK3BL1, PCSK6, CYB5R1, LOC646999, FAM13A-AS1, CTNNA1, LIMCH1, MPIG6B, SP140L, XRCC1, ARHGAP35, PCAT6, KIAA0825, SLC22A23, PHEX, AOX2P,
DLGAP1-AS1, CLIP1, LOC100268168, ACKR2, ZNF283, ZNF774, TAX1BP1, SKIC8, AP2A1, SULT1A2, CCDC120, TGM1, ZNF865, TFG, FBXO22, FBXO22-AS1, EEIG2, YIF1B, ZNF211, ZFAND5, PPL, KIAA0232, TTC12, TALDO1, TAB3, MAN1A2,
LIMK2, HERPUD2, CLMB, SQLE, BLCAP, FAM13A, ST20-AS1, LOC100129781, SLC7A11, C22orf23, FAH, ZNF548, SLC41A2, FAM174B, SLC39A8, FAAP24, TICRR, TRAPPC13, ALS2CL, LOC730081, COMMD10, IFITM10, CHAD, RHOV, GNG10,
ITFG1, SPINT2, ZNF585A, IKBKG, ZNF607, MYORG, ZNF780A, MRPS11, SLC22A5, MANBA, STX17, ZNF613, SIRPB2, CCDC30, ZNRF2, DBP, MIPEPP3, DNAJC25-GNG10, ZNF304, ZBED5-AS1, LRP8, LOC100506746, CAST, RNF114, NUBPL,
TRPM4, MINDY2, TTC7A, ZNF530, SPC25, ZBED1, UQCC4, ACTR10, SLC35A3, TSKU, RNF135, ZNF702P, CYTH3, KLHL31, GFM2, GARRE1, PPP1R21, ST20, POP4, MVD, PSMA2, RXRA, SUMF1, ADGRF3, BNIPL,
WNT9A, PI4KAP2, MUC20, DHX29, SLC7A11-AS1, ACOT13, RAB4A, GRHL1, SERTAD3, NR3C1, AKR1C3, PPIC, ZNF260, MYPOP, SC5D, PIK3C2B, AFF1, PANX2, RHOF, CMTR1, MFAP3L, EXO5, RNASEL, S100A10, SCAMP2,
HIC2, ZBED8, TGIF1, PKD1L2, ZNF225, PSMA3, ADIPOR1, HERC3, FAM111B, SENP8, SLC48A1, PIP4K2C, EMP2, MOB1A, PDGFA, FPGT-TNNI3K, PGD, RALB, MATCAP2, SPRYD7, ABCC2, ABHD4, MAN2B2, KLHL42, CASP4,
JAK1, TTYH1, KRT18, LTC4S, HIBADH, NDFIP2, NHSL3, NUAK2, OCIAD1, HMGCR, AGFG1, CD46, TNXB, JDP2, PIGG, G6PD, COPS4, GALNT3, PDXDC1, NUDT12, SH3GLB2, IFT27, TRIM6, MAP2, SLC31A2,
XPNPEP3, VSIG10, STK3, ZNF567, GAB1, RNF19B, ACP1, SSH2, BRCC3, OGFRP1, LRIF1, RAB40C, TCTN1, SNRPA1, TTC23, TICAM2, EIF3K, MYO1E, RXYLT1, TEF, ALDOA, BAIAP2, C19orf33, NAA60, AGRN,
RCN1, ZDHHC9, RHBDL2, ZNF207, ZNF362, TMED3, TMEM41B, HAT1, PPCS, LTBP3, ODR4, CIMAP2, DPY30, ERCC8, GMNN, RP2, TRIM16L, AP3B1, USP43, EXT2, ABCC3, ATIC, NUDT19, SCARA3, MED20,
TMEM120B, ZNF320, TFAP2C, ZNF45, MPZL3, C19orf48P, RADX, DEGS1, DDX60L, NCOA3, KPTN, ACTN4, KCTD18, TTC8, PPP3CA, LOC646214, NEK11, CLPTM1, ITPRIPL2, ATP2B1-AS1, CEBPA, LOC100294341, ARL17A, TRIAP1, MEGF8,
PLEKHF1, PSMD11, VPS33B, TKT, PHAF1, SP6, DPH6-DT, FECH, DNAAF10, NINJ1, IDUA, FAM20B, MMRN2, ZNF526, RAMAC, VWA5A, SLC29A3, RBM42, CBLB, RAB1A, LOC100507634, CEACAM19, IFT80, CMIP, ZNF888,
EIF5, ARPC2, FEM1B, UMAD1, HMGB3, LSM14A, COBLL1, SLC44A2, ZNF552, NECTIN4, SH2D4A, DYSF, AKAP13, PEX11A, SMIM5, CNEP1R1, ZNF230, AP2S1, BABAM2-AS1, GPATCH1, SUDS3, SLC39A10, PDXDC2P, MTA3, ELOVL6,
PRDM11, ARHGAP10, PXDC1, RUVBL2, GALNT6, FIGNL1, SEC24B, AAGAB, LOC100506870, DHX15, ZNF816-ZNF321P, LASP1, HPS5, CAPNS1, STK38, SRXN1, GRAMD1C, PSMD7, CDR2L, PDE4D, TLE2, DRC1, TMEM184A, LOC100506207, DAPK1,
CD22, C2CD3, TLE6, EGF, ADAM17, FTO, EPAS1, CALM1, LOC100130746, DDX59, GJA9, FTL, SNX2, DNAJB14, ZNF816, NDUFA10, ATXN1L, MRPL32, MIR4720, UGP2, H2BC20P, NTN4, LOC100507656, XPO6, KLHL2,
ATP2B1, SPMIP4, L3HYPDH, TLCD1, KRT7, BAG5, CXCR5, DTX4, MYH14, IQANK1, VAPA, ABITRAM, OSCP1, POLR2J2, HEXA, E2F4, GCLC, MISFA, PDZD2, OSBPL11, ADIPOR2, IDI2-AS1, TEN1, EFCAB11, MFAP3,
NFIA, PIGY, TXNDC9, ZNF321P, EID2, STYK1, DIP2B, IRF3, THSD4, CNOT12, HIPK3, BLVRA, AMOTL1, TEAD1, TMTC3, SLC35D1, TRAF4, PSENEN, DPY19L2P3, CDH1, LRRC42, LRR1, USP1, TMX2-CTNND1, IL20RB,
CISD2, OSTF1, NDUFA3, LRPAP1, CTNND1, NOCT, ESRP2, VPS8, IFT70A, UXS1, ANLN, MIA2, UBXN4, SLC25A3, SLC9B1, SMYD2, MIR3936HG, SNORA5A, RFC3, NUP37, NPB, BABAM2, UNC50, TMEM106B, NCF2,
USP6, KIAA1586, FASTKD2, LCT, ETFB, ENOPH1, ANKLE2, SLC49A4, HINT1, FLVCR1-DT, GCOM1, EFL1, BRMS1L, SCYL2, ZNF350, LASP1NB, PUDP, NMRK1, XPR1, PPA2, ZNF222, RIMKLB, COL4A4, CENPU, UBL3,
PSMD1, C14orf119, ZNF461, SLC22A20P, GTF2H1, SAXO2, MAPK14, TMEM38B, COL4A3, URGCP, ARAP2, NAPA, TUG1, BLM, CAT, ARFIP1, DIAPH3, COQ8B, PCNX2, EGLN2, UGDH, ZNF219, CENPK, CHRNA5, PGM2,
NSG1, ZNF836, PROM2, GPX3, ZNF420, HDHD3, ATPAF1, FDPS, RAB15, PPP2R1A, SLC36A4, SNX24, LOC100131262, TNPO1, ETHE1, UCP3, PYM1, LINC00482, PRMT2IP, ANAPC10, SARM1, TEFM, TAF1B, APH1B, CWF19L2,
PSMA1, ZNF574, SLA2, MDGA1, POGLUT3, CNIH1, ZNF224, NLN, SAE1, TFRC, SH3YL1, SLC3A2, LAMB3, ERGIC2, PRRG4, TNFRSF10C, GPX2, ME1, RBM47, ABCC1, KANSL3, ANKRD31, MRPS18C, OSBPL1A, ZNF234,
EMC10, PKP3, RAB9A, TMEM184B, PHLPP2, HSD17B4, AP1G1, ITM2B, IFT70B, SFN, ADPGK, SYNE4, ZNF611, SPTY2D1, SLF1, FAM78A, PIAS1, RHPN2, LYSMD4, PPP3CA-DT, FAM228B, GCNT1, COL12A1, FCHO2, H2BC7,
USP24, ZNF419, PPP5C, DLGAP1-AS2, MAEA, NPTN, BCAM, CEP126, ANXA2, SRGAP3, PLEKHG6, RAB10, SLC38A9, RNPEP, ANXA9, PGP, UNC45A, SLC16A5, THOC3, NOMO2, LTBP1, ZDHHC7, SNORD14E, JADE3, NANS,
PTOV1-AS1, ZNF134, CLINT1, GALNT12, S100A11, ZFP30, FAIM, KRT10, PCYOX1, MPPE1, SAMD15, TRIM54, AKTIP, COG6, ZNF615, ALDH3B2, SLC39A11, SDF2, NTPCR, ELF4, NIPAL2, EML2-AS1, FLJ38717, ITGB5, PPP1R37,
PGM1, SLC35A2, GREP1, TMOD1, FOXC1, DIPK2A, NAA10, MARVELD2, COX6B1, EXOC1, TMEM117, H2BC12, YAE1, ZNF83, RRAS2, HADH, NUFIP2, TRIP11, ELOVL7, MRFAP1L1, ATG14, ST3GAL1, ARL1

Low expression (730):
ERMARD, WDR27, PHF10, MED23, C6orf120, LOC653160, SPAG8, MTFR1L, BACC1, ZDHHC4, ATP6AP1L, GHDC, MIR497HG, ME2, POFUT4, ZNF775, MEX3C, UAP1L1, ALKBH5, CYB5D1, CCDC162P, RANGRF, PRR7, KRI1, PPP3CB,
LYPLAL1, INAFM2, PCOLCE-AS1, TBL2, INCA1, GMEB1, SHPRH, TMSB10, ADAMTS13, CYP20A1, DHPS, MGC16142, SLC25A35, SLC19A1, TMEM35B, CCDC171, CAMTA2, TTC39B, PAQR8, RABGEF1, ANGPTL6, NARF, ACER2, TMEM161A, SND1,
CARM1, SMAD4, PDAP1, STX10, IMPDH1, PSIP1, TRAF5, ZKSCAN5, HERC2P10, PPP2R5B, COX15, NDUFA7, CD320, PHF23, PMS2P2, ATP13A1, TTN-AS1, CDK5, UBB, TCF3, EOGT, STAR, PMS2P5, TSLIG3B, MAST3,
PWP2, PPAN-P2RY11, PCBP4, SMIM11, MEPCE, STK11, KMT2E, CACNB1, BAZ1B, MATK, AKAP8L, BTN2A2, ENTREP3, MIR4793, CNTLN, GET1, CLIP2, ZNF337, ABHD14A, UBP1, TYW1B, SPON2, CDC37, C19orf38, TIMM44,
DALRD3, TMEM121B, LINC00662, OPN1SW, RNASEK-C17orf49, GRIN3A, MLLT3, ARHGAP19, EYA3, DCTD, RASSF4, NODAL, DOCK4, MRPL34, PLEKHB1, PTCD1, EPB41L2, PDCD11, TLN1, NFIB, TYW1, MTPN, LUZP6, LURAP1L, LIX1L,
ABI2, TGIF2, DISP2, EEF2, GTPBP10, KAT6B, MIF, PYCR1, PRR7-AS1, GPER1, AP4M1, ZNF653, YTHDF2, DBIL5P, RPS28, PPAN, ARMC6, ARRB2, KMT2C, MIF-AS1, ZNF3, NARF-IT1, METTL2B, ZNF333, PLOD3,
ZBTB47, LAT2, PRR34, IVD, SHFL, TRIR, FKBP8, PIP4K2A, MMP24, FARSA, RRP1B, TGFB3, CLPP, SEC24C, CSNK2A1, FOCAD, LY6G5C, MARCKSL1, MON1A, EPS15L1, TAS2R19, C1QL3, KDM3A, TBXAS1, LLGL1,
PRR34-AS1, MED26, CERK, TTN, RFX7, PTMA, FRA10AC1, GAL3ST4, LOC284600, POM121, GPR68, KLHDC8B, C1QL4, CERS2, ARMC10, TNPO3, KDM7A, SNX3, ZBED3, PDK2, TWF2, LONP1, MIR564, CAMTA1, HK2,
MRPL18, ZDHHC8, SPATA6L, TNPO2, PLCB1, LYL1, TXNIP, KIRREL2, EGR2, SLC29A1, ARPP19, ESYT1, UBA52, ARL2-SNX15, PFAS, GATM, XPNPEP1, BUD31, RSAD1, SPDYE3, PYGB, FIS1, GPAT4, ZDHHC21, DFFA,
FBXL13, DLGAP3, CAMKK1, MUM1, SSBP4, SNAPC2, CASD1, USP4, BLOC1S6, SPEF1, SRSF4, POM121C, PRORSD1P, CRLS1, AKAP19, NEIL2, P2RY11, LYSMD2, RFX5, ATP6V1G2, CRNKL1, ADO, PLXNC1, DDX50, TAF6,
MYH3, SIRT1, LRFN4, COG5, SIGMAR1, RSBN1L, TMUB1, KXD1, RBM48, CISH, OGA, ST3GAL2, DDX49, LRWD1, CEP41, CIBAR1, URB1, EIF3G, TSGA13, EGR1, LOC100652758, NDST2, CPSF4, ZBTB17, SNPH,
NBPF14, WDR6, LEO1, CFAP126, RCAN1, PLIN5, EIF4EBP1, KHSRP, CSF1, HIC1, TMEM74B, SLC4A2, MCOLN1, MORC3, DNM2, TMEM42, MTMR10, LUC7L2, CELSR3, TMEM219, KDM6B, CLDN15, ZNF37BP, DAPK3, SCARNA17,
IFNGR2, CPNE5, UBE2G2, NRSN2, ZDHHC11B, RRP1, TECPR1, CTDNEP1, AGK, C3orf18, DMTF1, GABARAP, LINC00852, SH2B2, SRP14-DT, C20orf96, MGC27345, ECSIT, FMC1, PDZD8, HOOK3, LDAH, ST3GAL5, ACVR2B-AS1, SLC13A4,
PCNT, MFSD2A, MPND, APOC1, ALKBH4, ZFYVE27, FBXW4P1, SH2B3, LTK, LRRC27, COQ8A, CALR, MSS51, TSNARE1, NKD2, LOC100507557, NOP10, BSG, ZNHIT1, ARID1A, TMEM209, GDF11, ZNF627, EIF3A, TRABD2A,
PLCH1, ITPRIP, SYF2, NIPA2, ABCF2, TRRAP, ZNF511, LCOR, ADAT2, MELTF, ZKSCAN1, DTD1, MOB3A, SLC22A1, LRRC34, NPR2, NFYA, MXI1, HAUS6, ODC1, CBFB, BCL7B, HYPK, DIXDC1, KDM4C,
COPG2, SERPINF2, SLC25A41, PKNOX1, RNF32, MEX3A, CROCC, SUGP2, SAMD1, KDM7A-DT, DBN1, SNORD19, CMTM3, ACVR2B, RFXANK, LOC493754, TRUB1, TTYH2, NOL4L, PTPRA, ARHGAP19-SLIT1, LPCAT4, RBM38, ST6GALNAC4, BOLA3-DT,
ARHGEF9, MDH2, RPL36, ALDH1B1, RPAP1, ZFAND2B, MRAP, ALKBH7, DHX33, CPED1, AGAP3, ENTPD6, MICAL1, DUSP7, CCDC181, LSM7, GCC1, KBTBD8, KNDC1, B3GAT3, PTCD3, ZNF589, LAMTOR4, SEC22C, ARID1B,
PRKACA, DCAF15, VLDLR, RAB11FIP2, TMEM145, NOL9, UBE3C, GNB2, PAPLN, SOX12, ZSWIM8-AS1, CD302, ZNF394, GATAD2A, DNAJC2, SLCO4A1-AS1, PPP1R8, THAP1, PMPCB, SUPV3L1, PKN1, GTPBP3, KIAA2013, AS3MT, ELAVL1,
MAPK6, MARF1, WDR48, RELL2, KCNH4, PFKFB1, SNHG29, CCDC74A, SZRD1, CCT6A2P, TMEM248, ELK1, CCR10, LOC100288152, LY75-CD302, DDR2, RRP9, ZSCAN21, P2RX5, CCNY, TNFSF12, TYK2, ZNF490, NDUFB2, ARPIN,
VKORC1L1, TRIM65, LOC390937, RNF138P1, BRD10, CBARP, ZNF277, GPD1L, SGTA, POLR1E, USP22, POLG, SRPK3, GZF1, SLC68A1, DEPP1, STAC3, LSM4, AGAP2, DDRGK1, CRYZL1, KCNIP2-AS1, BICRAL, SLC66A2, SLC43A1,
SENP3, LOC100288637, C10orf143, RHEBL1, RGMB-AS1, USP31, CCT8, ATP5MF-PTCD1, TBC1D5, DNAJC17, ZCCHC7, ZNF37A, ZNF800, TNFRSF14, TMEM50A, TBC1D16, FAM167A, KIF17, REXO1, TCF7, BABAM1, CEP170, FRMD3, AGAP2-AS1, SMARCC1,
INO80, SLIT1, SPACDR, ZMIZ1, WDR82, POLRMT, FCGRT, KANK3, WASF2, LDB1, UBE3A, P4HA1, HEMK2, NUDC, PDE2A, PAQR7, IGFBP4, PPM1M, NDUFB2-AS1, FBXO24, TNFRSF19, RINT1, HCN2, CHCHD4, LRRC75A,
NPRL2, NSUN5P2, MIR1909, MAP3K12, SNORD12C, FTH1P3, CHAC1, SNAI1, RPAIN, FAN1, LOC100630923, ATP6V1F, AXIN2, GADD45GIP1, NOP56, LSM8, FKBP10, PROCA1, APBA3, PPP2R2D, ELOA-AS1, ZSWIM8, STARD9, ASIC3, WDR81,
SRRT, ID2, SLC9A3, MIRLET7BHG, MEN1, MMP11, SERF2-C15ORF63, JMJD1C, GTF2IRD1P1, YIPF2, LOC100507373, CDS2, CDC34, SYNCRIP, PYCARD, ARL2, LOC283788, TSPO, POLR3D, ZNF106, CROCCP3, WASHC2A, XYLB, STX2, ELOA,
STAG3L2, EEF1A1, BMS1, DUOX1, LOC100506248, PLGRKT, FAM227B, POP7, SAMD14, PPFIA4, GTF2IRD1, BRSK1, FAM149B1, LOC100129148, ALAS1, SYPL1, MKKS, MTG1, MCRIP1, SCAP, SRM, GABPA, MLLT10, PARVB, PLCB4,
CCDC28B, ELP5, C20orf204, MANF, ITPA, SMARCA4, PALD1, ASPHD1, CSGALNACT2, SLC25A42, HERC2, LOC100507071, PAXBP1, CCNJ, ZNF512, NAB2, IKZF5, NOM1, ELAC2, RTN4RL2, STOML2, BAHD1, REPIN1, RAB3A, LPAR2,
ZNF343, TMEM200B, PMS2P1, RAB37, DUSP2, MYO9B, SCAF8, MOSPD3, IRF2BP2, P2RX6, LETM2, GET3, PMS2P9, MEIG1, PIK3R2, SH3BP2, RTBDN, TTC3, BSN, FBXL19, GATD3, C15orf62, HIP1, AP1M1, FAM171A1,
PRKRIP1, C1orf216, NPM3, ALDH18A1, KDM1A, RNF122, GRAMD1A, SLCO4A1, TWNK, LOC730101, UNC5CL, FKBP1A, TRMT1, CD37, PSMG1, ARMH3, MMS19, WDR35, IFRD1, RTF1, THEMIS2, STMN3, HCFC1R1, IDI2, ACOT2,
C2CD2L, DAZAP1, PSPN, ZNF562, RIN3, TRIM8, CHRM4, KAT6A, MRPS25, RNASEK, NCOR1, DOHH, TRIP6, SEMA3G, PAXIP1-AS2, PLEKHO1, LOC646471, ANGPTL4, MEST, TGFB1, WIZ, SYN1, ZBTB48, LSM1, RASL10B,
REP15, IDH3B, DNAJC16, MIR1181, DVL2
